# lipid chaperone activity

Organism: Aspergillus nidulans FGSC A4
Source: Gene Ontology annotations
Aspect: molecular function
Evidence codes: IBA biological aspect of ancestor

Binding to a lipid and delivering it to an acceptor protein, including enzymes, nuclear receptors, and other lipid-binding proteins. The lipid may be presented while bound to the chaperone for enzymatic modification or signaling, or fully transferred to the acceptor protein.

Genes annotated directly (1):
- awh11 (HSP12p-like protein awh11): enables, IBA

Identifier: GO:7770043
Parent terms: is a lipid carrier activity
